Organism: Drosophila melanogaster
Source: Gene Ontology annotations
Aspect: cellular component
Evidence codes: IC inferred by curator; IDA direct assay

Genes annotated directly (3):
- cd (cardinal): located in, IC PMID:21746852
- st (scarlet): located in, IDA PMID:11294610
- w (white): located in, IDA PMID:11294610

Further genes annotated to more specific terms (2):
lovit, Slc45-1

GO term: pigment granule membrane
Any membrane that is part of a pigment granule.
Identifier: GO:0090741
Parent terms: is a cytoplasmic vesicle membrane; is a bounding membrane of organelle; part of pigment granule
Child terms with annotated genes: melanosome membrane (2)
